ZNF710 (zinc finger protein 710)
Homo sapiens, ChEA3 tissue library, lung

Content: genes co-expressed with the factor in samples of this tissue

Co-expressed genes (300):
GRAMD4, LL0XNC01-16G2.1, PDPK1, SCNN1A, TSPAN11, RTL1, NUMA1, PPP1R9B, ZSWIM8, WDTC1, IGHV1OR16-1, UGT3A1, NAV2, MED13L, ZFP92, PARM1, RP11-316K19.3, RHOBTB2, TBC1D14, SELENON, TANC2, DOCK1, ZNF316, CRAMP1, ATP11A,
NKX2-1, PI4KA, LPIN2, ZMAT4, PDXDC1, TET3, TRIOBP, IGHV1-69, RAB43, CAPN3, KRTAP5-2, GBGT1, TBC1D2B, TNRC18, RP11-106M3.2, BCR, PLEKHM2, CELF6, ATP2C2, C1QTNF3-AMACR, KMT2D, TMEM61, FAM91A1, TLR2, RP11-248C1.3,
C1RL, IMPA1P1, CDK3, RAB44, DGCR2, LPCAT1, CACFD1, ARHGEF11, PHF2, HELZ2, TMEM63B, PLXNB2, AC213203.1, UBE2L2, HMGN2P28, PCBP2, RERE, RP11-184J23.2, AKAP13, RP11-30B1.1, KCNJ8, FAM168A, EP300, UNC13B, PBX2,
CICP14, SPOPL, FAM151A, SMPDL3B, KIAA0040, SPATA20P1, MAL2, SMIM10L2A, ALX3, HAPSTR1, RP11-616M22.10, CREBBP, CTC-250P20.2, TMED11P, RP11-274B21.2, KIF13B, CYP2G1P, CUL9, RP11-848G14.2, SH3BP1, NCOR2, WDR81, MCM3AP, BMS1P3, RP11-403P17.5,
OR8T1P, CABIN1, ARAP1, CHSY3, ITPR3, ZNF512, ITIH4, PRR12, NEURL1B, AC007283.4, SMIM10L2B, PLXND1, PDPK2P, RP11-231C14.6, PPP1R13B, CREB3L2, GAB2, YTHDF3, OR10AB1P, CSPG4P5, WDFY3, RP11-274B21.13, EIF2AK3, RP11-481L19.2, RP11-141C7.2,
AC007272.3, ZBTB7B, SIGLEC22P, IGHV1OR15-2, GFOD3P, OR2A1, AC073464.7, GPR79P, AC073464.4, AC131097.4, AC055876.1, DAAM2, MROH1, RP1-172H20.4, RP11-481L19.3, NUP210P3, TRIM8, AGAP13P, BAHD1, RP11-123K3.4, VASH1, FOXS1, AGAP5, OR2A42, ZNF608,
F11, LMO7DN, NOTCH1, LDC1P, RP13-210D15.4, GRIFIN, CLDN34, RP11-368M16.7, CYP4A26P, ANKRD6, LINC02881, SDK1, SFTA3, GPAA1P1, USP54, BCRP1, KCNS3, CDC42BPG, OR5BK1P, MALL, RHOXF1P1, RP11-402G3.5, OR5BT1P, ARHGEF17, KCNQ1,
OR5E1P, BAHCC1, IRF2BP2, OR5BA1P, RP11-508N22.9, TMED6, RAI2, RP11-266K4.1, RP11-741G21.1, NEURL4, DEFB109B, OR52V1P, TRIM26BP, RP11-690I21.3, RP11-303G3.6, XX-FW81066F1.2, RP13-228J13.10, RP11-84A14.6, AC009120.3, RP11-346J10.2, MTMR3, IFITM4P, SLC26A9, LAP3, MYO1D,
CFAP410, CCL27, HCG22, RP11-346M5.1, RNF186, AC004381.8, IGHV2-5, ENPP7P5, CTDSP2, AL450992.6, SLC22A31, OR52H2P, RP11-113C12.4, RP11-131M6.1, ARHGEF2, LGALS9DP, CTC-312O10.2, RP11-182J1.14, GUCA1A, PGBD4P3, ENPP7P7, BEND3P3, OPLAH, BMS1P21, RP11-1305N21.3,
FXYD6-FXYD2, SPINK7, NIPA2P1, AL365273.1, CSPG4P10, RP13-210D15.9, PFN1P4, STAC3, SBNO2, SLC2A2, RP11-672F9.1, IGKJ4, RP11-551L14.8, RP11-403I13.9, SGPP2, RP11-727A23.8, CALCA, FAM25BP, VENTXP6, OR6U2P, RP11-402G3.3, HSD3BP5, MED28P8, AC027682.1, MRPL35P3,
IGHE, FAM25A, PTP4A1P6, GSE1, MPEG1, RPS6KA2, FAM238A, ARHGEF10L, RP5-937E21.8, HMGB3, AQP2, MUC1, ADH1A, RP11-1280N14.3, RP11-506K19.1, C14orf180, ENDOU, YAP1, AFDN, CTD-2285G11.1, RP11-477J21.2, RP11-100G15.12, KRT18P60, RP3-511B24.5, ZDHHC20,
SLC38A10, ETDB, TAOK1, OR7E101P, IGKV1D-12, AC010642.2, RP11-586K12.13, CNOT12, RP11-613H2.1, FAM20A, PDZK1P1, RP11-403I13.4, ENPP7P4, RP11-644F5.15, OR2C3, VWA1, CCDC150P1, RPL23AP34, LRRC37A15P, CCDC196, REG3G, MBL1P, DPPA3P2, FAM74A3, AC090774.2
